Transcription factor: ZNF836 (zinc finger protein 836)
Species: Homo sapiens
Database: ChEA3 tissue library, muscle
Content: genes co-expressed with the factor in samples of this tissue

Co-expressed genes (300):
ZNF616 TMOD3 GCC2 CEP162 CDC40 TTC5 ZNF329 TRIP11 RSRC1 GTF2H1 CEP57L1 ZNF563 IRAK4 ZNF221 CNTLN RP11-632K20.7 DNAJB14 ZNF570 DRC9 LCA5 FAM111A CYP20A1 ODR4 ERCC5 ACAP2
RPGRIP1L ZNF350 VEPH1 ZNF841 AHI1 RBMS3 DYNC2H1 DYNC2LI1 SPART DNAJC3 ATG12 FER PMS2 NEK1 FAM151B ERGIC2 PPIL4 BROX CARD6 NSUN3 DNAI4 PHAX EVI2A CEP295 DTWD1
POLK RAB2B METTL6 ZNF284 SLC33A1 TUT7 ZCCHC9 RHBDL2 ZNF354C TMEM184C ATL3 ZNF136 ZNF846 CEPT1 AASDH VPS4B TCP11L1 SLC38A6 GDAP2 ZCCHC7 KRABD5 CGAS TAOK3 PIBF1 PUM3
SDCCAG8 CC2D2A MIER1 IFT74 ZBTB41 KCTD18 RUFY2 C3orf38 CFAP97 PMS1 ZNF528 SCFD1 ZNF484 CASP8 TRNT1 ESF1 CFAP300 EVI5 UTP25 SLC66A1LP ARL13B LIN7C SNAPC1 BBIP1 CFAP36
CCDC66 RPS27L TBK1 TBC1D12 ZNF880 ARSK TMTC3 SREK1IP1 ZNF630 ATG3 KIF3A SMIM14 SLC30A7 STAM2 DHX29 HFE ZBED11 PPIL3 CCDC186 ZNF439 RAB22A ZNF81 FRG1CP FBXL2 DHFR2
THAP5 UFM1 SH3YL1 ANKRD42 ATR TOPORS WDR5B ZNF230 GPATCH1 TFPI SAR1A SLC30A4 MITD1 CEP120 ZNF613 CCL28 ZNF227 HTR2A STXBP4 ARID4A SLFN5 FKBP9P1 TIGD6 CATSPERT NUPR1
RFTN2 RAD50 TMF1 RP11-849H4.2 ZNF626 RNASEL POFUT3 ZNF845 GPATCH11 MIA3 ESCO1 CCDC191 UBE2W SLFN12 RRN3P1 PFDN4 RP11-401L13.4 RP11-791G16.2 TRPM7 ZNF461 TGS1 CCPG1 TAF1A SHOC2 ZNF487
RFC1 ZMYM5 HNMT PRXL2C RP11-254B13.4 FGF7 SLC35A5 ANKRD49 EEA1 KRABD4 ATP6V1A MED18 MIS18BP1 ZNF615 DPYSL2 ARFIP1 ZNF277 TMEM138 HERC4 ARB2A ZNF701 DCAF13 NUCB2 SERINC3 PPWD1
C8orf44 COQ10B ZUP1 TEX10 ZMYM1 CEP126 ZNF226 CLEC2B BBS12 ERCC4 TVP23B FGF14 SECISBP2L FPGT LY96 GOLGB1 TMCO1 ARID4B WASHC4 ATM FSIP1 RBM43 GNPDA2 ETAA1 LIPC
ATP10D SPICE1 CWF19L2 HTR7P1 RPL7P50 TTC39B ZNF486 USP8 APH1B RPL6P25 EEF1A1P28 ZNF624 RP11-705C15.2 PDCL NBR2 MINDY2 UEVLD DDR2 PDCD10 ZNF766 TASP1 C8orf48 DCLRE1C GPR135 RPL10P3
SLC25A51 DNAI3 PGGT1B AC021016.7 CCNH FBXO4 CEP76 UTP23 RLIG1 MAP3K13 IL7 ZNF260 FAM133CP IFT88 BAG4 AFG2A CTC-484M2.1 PHF3 TRMT10B SEC22C RP11-12A20.7 PLA2R1 TSLIG2 ZNF184 FAM204A
STXBP5 RPL9P18 TRIQK ATP6V1C1 FBXO22 CEP152 CREBRF SMC5 RP11-737O24.3 ZNF234 AC026348.1 MTND2P26 CTD-2192J16.15 ARL6 SRFBP1 ZMYM6 OSTF1 RBBP9 ZNF596 ZNF525 RO60 RP11-435F13.2 TAF1B IFT80 RP11-366M4.11
